microRNA set: Chromosome 11
Species: Mus musculus
Database: miEAA, miRBase Chromosomes mature

microRNAs (156):
mmu-miR-103-1-5p, mmu-miR-103-3p, mmu-miR-10a-3p, mmu-miR-10a-5p, mmu-miR-12181-3p, mmu-miR-12181-5p, mmu-miR-12182-3p, mmu-miR-12182-5p, mmu-miR-132-3p, mmu-miR-132-5p, mmu-miR-142a-3p, mmu-miR-142a-5p, mmu-miR-142b, mmu-miR-144-3p, mmu-miR-144-5p, mmu-miR-146a-3p, mmu-miR-146a-5p, mmu-miR-152-3p, mmu-miR-152-5p, mmu-miR-1932, mmu-miR-1933-3p, mmu-miR-1933-5p, mmu-miR-1934-3p, mmu-miR-1934-5p, mmu-miR-193a-3p,
mmu-miR-193a-5p, mmu-miR-195a-3p, mmu-miR-195a-5p, mmu-miR-196a-1-3p, mmu-miR-196a-5p, mmu-miR-212-3p, mmu-miR-212-5p, mmu-miR-216a-3p, mmu-miR-216a-5p, mmu-miR-216b-3p, mmu-miR-216b-5p, mmu-miR-216c-3p, mmu-miR-216c-5p, mmu-miR-217-3p, mmu-miR-217-5p, mmu-miR-218-2-3p, mmu-miR-218-5p, mmu-miR-21a-3p, mmu-miR-21a-5p, mmu-miR-22-3p, mmu-miR-22-5p, mmu-miR-301a-3p, mmu-miR-301a-5p, mmu-miR-3060-3p, mmu-miR-3060-5p,
mmu-miR-3061-3p, mmu-miR-3061-5p, mmu-miR-3062-3p, mmu-miR-3062-5p, mmu-miR-3063-3p, mmu-miR-3063-5p, mmu-miR-3064-3p, mmu-miR-3064-5p, mmu-miR-3065-3p, mmu-miR-3065-5p, mmu-miR-324-3p, mmu-miR-324-5p, mmu-miR-338-3p, mmu-miR-338-5p, mmu-miR-340-3p, mmu-miR-340-5p, mmu-miR-365-2-5p, mmu-miR-365-3p, mmu-miR-378b, mmu-miR-3968, mmu-miR-3971, mmu-miR-423-3p, mmu-miR-423-5p, mmu-miR-451a, mmu-miR-451b,
mmu-miR-467f, mmu-miR-497a-3p, mmu-miR-497a-5p, mmu-miR-497b, mmu-miR-5100, mmu-miR-5110, mmu-miR-5119, mmu-miR-5621-3p, mmu-miR-5621-5p, mmu-miR-6338, mmu-miR-6372, mmu-miR-6406, mmu-miR-6516-3p, mmu-miR-6516-5p, mmu-miR-6918-3p, mmu-miR-6918-5p, mmu-miR-6919-3p, mmu-miR-6919-5p, mmu-miR-6920-3p, mmu-miR-6920-5p, mmu-miR-6921-3p, mmu-miR-6921-5p, mmu-miR-6922-3p, mmu-miR-6922-5p, mmu-miR-6923-3p,
mmu-miR-6923-5p, mmu-miR-6924-3p, mmu-miR-6924-5p, mmu-miR-6925-3p, mmu-miR-6925-5p, mmu-miR-6926-3p, mmu-miR-6926-5p, mmu-miR-6927-3p, mmu-miR-6927-5p, mmu-miR-6928-3p, mmu-miR-6928-5p, mmu-miR-6929-3p, mmu-miR-6929-5p, mmu-miR-6930-3p, mmu-miR-6930-5p, mmu-miR-6931-3p, mmu-miR-6931-5p, mmu-miR-6932-3p, mmu-miR-6932-5p, mmu-miR-6933-3p, mmu-miR-6933-5p, mmu-miR-6934-3p, mmu-miR-6934-5p, mmu-miR-6935-3p, mmu-miR-6935-5p,
mmu-miR-6936-3p, mmu-miR-6936-5p, mmu-miR-7115-3p, mmu-miR-7115-5p, mmu-miR-7116-3p, mmu-miR-7116-5p, mmu-miR-7223-3p, mmu-miR-7223-5p, mmu-miR-7235-3p, mmu-miR-7235-5p, mmu-miR-7236-3p, mmu-miR-7236-5p, mmu-miR-7239-3p, mmu-miR-7239-5p, mmu-miR-744-3p, mmu-miR-744-5p, mmu-miR-7651-3p, mmu-miR-7651-5p, mmu-miR-7652-3p, mmu-miR-7652-5p, mmu-miR-7653-3p, mmu-miR-7653-5p, mmu-miR-7671-3p, mmu-miR-7671-5p, mmu-miR-7679-3p,
mmu-miR-7679-5p, mmu-miR-804, mmu-miR-8100, mmu-miR-8101, mmu-miR-8102, mmu-miR-8103
